Organism: Homo sapiens
Source: miEAA, GO Annotations indirect mature

microRNAs (539):
hsa-miR-20a-5p hsa-miR-652-3p hsa-miR-6801-5p hsa-miR-6885-3p hsa-miR-3612 hsa-miR-4799-5p hsa-miR-2681-5p hsa-miR-1236-3p hsa-miR-1283 hsa-miR-3919 hsa-miR-1245b-3p hsa-miR-382-3p hsa-miR-4481 hsa-miR-6124 hsa-miR-187-5p hsa-miR-153-5p hsa-miR-320a-3p hsa-miR-5572 hsa-miR-4676-5p hsa-miR-4430 hsa-miR-676-5p hsa-miR-27a-3p hsa-miR-1303 hsa-miR-150-5p hsa-miR-517-5p
hsa-miR-659-3p hsa-miR-196a-5p hsa-miR-6872-3p hsa-miR-16-5p hsa-miR-548az-5p hsa-miR-524-3p hsa-miR-3173-3p hsa-miR-7855-5p hsa-miR-6870-5p hsa-miR-575 hsa-miR-145-5p hsa-miR-33a-3p hsa-miR-23a-3p hsa-miR-5584-5p hsa-miR-4451 hsa-miR-410-3p hsa-miR-7856-5p hsa-miR-6868-5p hsa-miR-1285-5p hsa-miR-505-3p hsa-miR-455-3p hsa-miR-181d-5p hsa-miR-1297 hsa-miR-4454 hsa-miR-4633-3p
hsa-miR-200b-3p hsa-miR-1296-3p hsa-miR-6803-5p hsa-miR-142-3p hsa-miR-6836-5p hsa-miR-6870-3p hsa-miR-1301-3p hsa-miR-154-3p hsa-miR-493-3p hsa-miR-1226-3p hsa-miR-1245a hsa-miR-4516 hsa-miR-6500-5p hsa-let-7d-5p hsa-miR-4447 hsa-miR-548d-3p hsa-miR-6822-3p hsa-miR-4517 hsa-miR-4797-3p hsa-miR-1295a hsa-miR-4289 hsa-miR-660-3p hsa-miR-374a-5p hsa-miR-330-3p hsa-miR-6776-3p
hsa-miR-644a hsa-miR-4710 hsa-miR-504-3p hsa-miR-802 hsa-miR-2116-5p hsa-miR-766-3p hsa-miR-541-5p hsa-miR-215-5p hsa-miR-4723-3p hsa-miR-130b-3p hsa-miR-6769b-3p hsa-miR-3678-3p hsa-miR-499a-3p hsa-miR-194-5p hsa-miR-197-3p hsa-miR-4727-5p hsa-miR-5010-5p hsa-miR-183-5p hsa-miR-6515-3p hsa-miR-5587-5p hsa-miR-6772-5p hsa-miR-4260 hsa-miR-487a-3p hsa-miR-132-3p hsa-let-7c-5p
hsa-miR-548ap-3p hsa-miR-4511 hsa-miR-5588-5p hsa-miR-6887-5p hsa-miR-4698 hsa-miR-338-5p hsa-miR-1179 hsa-miR-18a-5p hsa-miR-4711-3p hsa-miR-1271-5p hsa-miR-1229-3p hsa-miR-6729-3p hsa-miR-28-5p hsa-miR-544a hsa-miR-519d-3p hsa-miR-548ae-3p hsa-miR-937-5p hsa-miR-193b-3p hsa-miR-6875-3p hsa-miR-5681a hsa-miR-98-5p hsa-miR-548n hsa-miR-484 hsa-miR-4268 hsa-miR-877-3p
hsa-miR-6501-3p hsa-miR-5088-5p hsa-miR-548f-3p hsa-miR-532-5p hsa-miR-3662 hsa-miR-1277-5p hsa-miR-548aa hsa-miR-3688-3p hsa-miR-6755-5p hsa-miR-411-5p hsa-miR-5703 hsa-miR-3912-3p hsa-miR-6514-3p hsa-miR-1185-2-3p hsa-miR-5000-3p hsa-miR-4723-5p hsa-miR-892c-3p hsa-miR-935 hsa-miR-6083 hsa-miR-4700-3p hsa-miR-1250-3p hsa-miR-106b-5p hsa-miR-325 hsa-miR-6780b-5p hsa-miR-3914
hsa-miR-5698 hsa-miR-1200 hsa-miR-4438 hsa-miR-6817-3p hsa-miR-5692c hsa-miR-548az-3p hsa-miR-151a-3p hsa-miR-4789-3p hsa-miR-520d-5p hsa-miR-8058 hsa-miR-1275 hsa-miR-590-3p hsa-miR-4635 hsa-miR-4720-5p hsa-miR-548ar-3p hsa-miR-769-5p hsa-miR-605-5p hsa-miR-4525 hsa-miR-222-3p hsa-miR-143-5p hsa-miR-1234-3p hsa-miR-634 hsa-miR-182-3p hsa-miR-526b-3p hsa-miR-4742-3p
hsa-miR-548bb-3p hsa-miR-302f hsa-miR-595 hsa-miR-6864-5p hsa-miR-497-3p hsa-miR-92a-2-5p hsa-miR-3154 hsa-miR-4503 hsa-miR-4458 hsa-miR-1976 hsa-miR-544b hsa-miR-29c-3p hsa-miR-324-5p hsa-miR-6832-5p hsa-let-7b-5p hsa-miR-4436a hsa-miR-188-5p hsa-miR-3652 hsa-miR-3179 hsa-miR-103a-3p hsa-let-7a-3p hsa-miR-520h hsa-miR-6817-5p hsa-miR-3135b hsa-miR-555
hsa-miR-2467-3p hsa-miR-4769-3p hsa-miR-192-3p hsa-miR-626 hsa-miR-4713-5p hsa-miR-138-5p hsa-miR-548j-3p hsa-miR-6132 hsa-miR-522-3p hsa-miR-1276 hsa-let-7f-1-3p hsa-miR-328-5p hsa-miR-548ac hsa-miR-202-3p hsa-miR-6818-5p hsa-miR-5571-5p hsa-miR-6866-3p hsa-miR-329-5p hsa-miR-548ah-3p hsa-miR-5193 hsa-miR-192-5p hsa-miR-6830-3p hsa-miR-26a-5p hsa-miR-4272 hsa-miR-6512-5p
hsa-miR-4676-3p hsa-miR-1251-5p hsa-miR-6821-3p hsa-miR-9500 hsa-miR-1264 hsa-miR-6844 hsa-miR-4324 hsa-miR-4434 hsa-miR-4316 hsa-miR-507 hsa-miR-221-3p hsa-miR-6792-5p hsa-miR-218-5p hsa-miR-8054 hsa-miR-557 hsa-miR-4747-5p hsa-miR-548k hsa-miR-664b-3p hsa-miR-4428 hsa-miR-4699-5p hsa-miR-30c-5p hsa-miR-2110 hsa-miR-4325 hsa-miR-3529-3p hsa-miR-6835-5p
hsa-miR-548l hsa-miR-29b-3p hsa-miR-375-3p hsa-let-7i-3p hsa-miR-3191-5p hsa-miR-106a-5p hsa-miR-760 hsa-miR-3183 hsa-miR-122-5p hsa-miR-216a-5p hsa-miR-32-5p hsa-miR-30a-5p hsa-miR-543 hsa-miR-4477a hsa-miR-6510-5p hsa-miR-5088-3p hsa-miR-148b-3p hsa-miR-4433b-3p hsa-miR-4716-5p hsa-miR-182-5p hsa-miR-3927-3p hsa-miR-4257 hsa-miR-6885-5p hsa-miR-574-3p hsa-miR-205-5p
hsa-miR-548am-3p hsa-miR-5683 hsa-miR-93-3p hsa-miR-3605-5p hsa-miR-98-3p hsa-miR-6751-5p hsa-miR-4789-5p hsa-miR-100-5p hsa-miR-942-5p hsa-miR-3202 hsa-miR-493-5p hsa-miR-3613-3p hsa-miR-6073 hsa-miR-548z hsa-miR-377-5p hsa-miR-4695-5p hsa-miR-4659a-3p hsa-miR-4725-3p hsa-miR-6832-3p hsa-miR-6510-3p hsa-miR-452-5p hsa-miR-345-5p hsa-miR-3686 hsa-miR-601 hsa-let-7e-5p
hsa-miR-3126-3p hsa-miR-15b-5p hsa-miR-7107-5p hsa-miR-96-5p hsa-miR-10a-5p hsa-miR-3139 hsa-miR-31-5p hsa-miR-8084 hsa-miR-4452 hsa-miR-597-3p hsa-miR-548a-3p hsa-miR-5702 hsa-miR-3682-5p hsa-miR-140-5p hsa-miR-511-5p hsa-miR-767-5p hsa-miR-92a-3p hsa-miR-3973 hsa-miR-33a-5p hsa-miR-191-3p hsa-miR-4765 hsa-miR-4793-5p hsa-miR-6126 hsa-miR-3944-5p hsa-miR-615-3p
hsa-miR-4271 hsa-let-7g-5p hsa-miR-650 hsa-miR-218-1-3p hsa-miR-944 hsa-let-7f-2-3p hsa-miR-6876-3p hsa-miR-8079 hsa-miR-22-5p hsa-miR-520g-3p hsa-miR-450b-5p hsa-miR-506-3p hsa-miR-6806-3p hsa-miR-6847-5p hsa-miR-186-5p hsa-miR-6760-5p hsa-miR-326 hsa-miR-335-5p hsa-miR-212-3p hsa-miR-5196-3p hsa-miR-2392 hsa-miR-30a-3p hsa-miR-1202 hsa-miR-4465 hsa-miR-5681b
hsa-miR-4756-3p hsa-miR-3658 hsa-miR-7515 hsa-miR-7151-3p hsa-miR-4450 hsa-miR-378a-3p hsa-miR-6787-3p hsa-miR-6878-5p hsa-miR-665 hsa-miR-6758-5p hsa-miR-5047 hsa-miR-1305 hsa-miR-6811-3p hsa-miR-378a-5p hsa-miR-498-5p hsa-miR-6770-5p hsa-miR-548x-3p hsa-miR-3143 hsa-miR-1298-3p hsa-miR-548t-3p hsa-miR-130b-5p hsa-miR-432-3p hsa-miR-891a-3p hsa-miR-6856-5p hsa-miR-3127-3p
hsa-miR-3611 hsa-miR-629-3p hsa-miR-93-5p hsa-miR-19a-3p hsa-miR-548aq-3p hsa-miR-25-3p hsa-miR-3194-5p hsa-miR-8485 hsa-miR-3128 hsa-miR-499b-3p hsa-miR-571 hsa-miR-5196-5p hsa-miR-548aj-3p hsa-miR-4659b-3p hsa-miR-1-3p hsa-miR-3928-5p hsa-miR-9-5p hsa-miR-5191 hsa-miR-548t-5p hsa-miR-24-3p hsa-miR-873-3p hsa-miR-579-3p hsa-miR-6828-5p hsa-miR-6715a-3p hsa-miR-26b-5p
hsa-miR-1238-5p hsa-miR-21-5p hsa-miR-503-5p hsa-miR-1307-3p hsa-miR-6790-3p hsa-miR-219a-1-3p hsa-miR-501-5p hsa-miR-125b-5p hsa-miR-450a-2-3p hsa-miR-6841-5p hsa-miR-4500 hsa-miR-4464 hsa-miR-6831-5p hsa-miR-320e hsa-let-7b-3p hsa-miR-6867-3p hsa-miR-3163 hsa-miR-4665-5p hsa-miR-4778-5p hsa-miR-5693 hsa-miR-574-5p hsa-miR-548c-3p hsa-miR-7110-3p hsa-miR-708-5p hsa-miR-200c-3p
hsa-miR-548b-3p hsa-miR-6795-5p hsa-miR-5009-5p hsa-miR-6807-5p hsa-miR-376c-3p hsa-miR-149-5p hsa-miR-7-2-3p hsa-miR-4677-5p hsa-miR-127-5p hsa-miR-7-1-3p hsa-miR-4715-3p hsa-miR-140-3p hsa-miR-525-3p hsa-miR-29a-3p hsa-miR-4704-3p hsa-miR-4641 hsa-miR-17-5p hsa-miR-524-5p hsa-miR-5680 hsa-miR-374b-5p hsa-let-7a-5p hsa-miR-3680-3p hsa-miR-190a-3p hsa-miR-6738-3p hsa-miR-1252-3p
hsa-miR-5692a hsa-miR-6857-5p hsa-let-7f-5p hsa-let-7i-5p hsa-miR-6782-3p hsa-miR-3176 hsa-miR-214-5p hsa-miR-6867-5p hsa-miR-4758-5p hsa-miR-7111-5p hsa-miR-124-3p hsa-miR-4665-3p hsa-miR-92b-3p hsa-miR-744-5p hsa-miR-4274 hsa-miR-758-3p hsa-miR-1185-1-3p hsa-miR-412-3p hsa-miR-206 hsa-miR-183-3p hsa-miR-4745-5p hsa-miR-429 hsa-miR-129-5p hsa-miR-19b-3p hsa-miR-8063
hsa-miR-548av-5p hsa-miR-2053 hsa-miR-548q hsa-miR-5195-3p hsa-miR-6891-5p hsa-miR-1294 hsa-miR-4660 hsa-miR-5692b hsa-miR-3972 hsa-miR-152-5p hsa-miR-33b-5p hsa-miR-324-3p hsa-miR-5586-3p hsa-miR-548e-5p hsa-miR-7109-5p hsa-miR-8076 hsa-miR-4668-5p hsa-miR-181b-5p hsa-miR-101-3p hsa-miR-548e-3p hsa-miR-5011-5p hsa-miR-539-5p hsa-miR-338-3p hsa-miR-6873-3p hsa-miR-128-3p
hsa-miR-340-3p hsa-miR-6499-3p hsa-miR-628-3p hsa-miR-4282 hsa-miR-491-5p hsa-miR-5697 hsa-miR-4684-5p hsa-miR-421 hsa-miR-224-3p hsa-miR-1827 hsa-miR-20b-5p hsa-miR-185-5p hsa-miR-526b-5p hsa-miR-6086 hsa-miR-769-3p hsa-miR-4264 hsa-miR-4472 hsa-miR-4328 hsa-miR-1273h-3p hsa-miR-7703 hsa-miR-6756-3p hsa-miR-496 hsa-miR-331-3p hsa-miR-4751 hsa-miR-1248
hsa-miR-181a-5p hsa-miR-4748 hsa-miR-6783-5p hsa-miR-340-5p hsa-miR-302c-5p hsa-miR-23b-3p hsa-miR-335-3p hsa-miR-6716-5p hsa-miR-6507-3p hsa-miR-5696 hsa-miR-4799-3p hsa-miR-3145-3p hsa-miR-155-5p hsa-miR-548h-3p

microRNA set: histone acetylation (GO:0016573)
